# DYNAP

Organism: Homo sapiens
Source: miEAA, miRTarBase mature

microRNAs (18):
hsa-miR-199b-5p, hsa-miR-5572, hsa-miR-6780b-5p, hsa-miR-4676-5p, hsa-miR-3150a-3p, hsa-miR-644a, hsa-miR-6857-5p, hsa-miR-4302, hsa-miR-4260, hsa-miR-4271, hsa-miR-6763-5p, hsa-miR-4725-3p, hsa-miR-6077, hsa-miR-2110, hsa-miR-199a-5p, hsa-miR-575, hsa-miR-450a-2-3p, hsa-miR-6810-5p
